osteoclast fusion
Canis lupus familiaris, Gene Ontology annotations

The plasma membrane fusion process that results in fusion of mononuclear osteoclasts to form a multinuclear osteoclast.

Identifier: GO:0072675
Parent terms: is a syncytium formation by cell-cell fusion; part of multinuclear osteoclast differentiation
Aspect: biological process
Evidence codes: IBA biological aspect of ancestor; IEA electronic annotation

Genes annotated directly (3):
- TCTA (T cell leukemia translocation altered): involved in, IBA; IEA
- DCSTAMP (dendrocyte expressed seven transmembrane protein): involved in, IEA
- SH3PXD2A (SH3 and PX domains 2A): involved in, IEA
